# NONHSAG045405

Organism: Homo sapiens
Source: miEAA, NPInter precursor

microRNAs (5):
- hsa-mir-122
- hsa-mir-24-1
- hsa-mir-320a
- hsa-mir-411
- hsa-mir-421
